Phenotype: abnormal adaptive thermogenesis
Species: Mus musculus
Database: Mouse Genome Informatics, Mammalian Phenotype annotations of single-gene genotypes
Description: anomaly in the regulated production of heat in response to short term environmental changes, such as stress, diet or reduced temperature, often resulting in metabolic inefficiency or death
Identifier: MP:0011019
Synonyms: abnormal adaptive thermoregulation
Parent terms: is a abnormal homeostasis
Child terms with annotated genes: abnormal response to stress-induced hyperthermia (12); impaired adaptive thermogenesis (61); increased susceptibility to malignant hyperthermia (2); decreased susceptibility to xenobiotic induced hyperthermia (1); decreased susceptibility to induced hypothermia (14)

Genes whose perturbation gives this phenotype (10):
- Acadl (acyl-Coenzyme A dehydrogenase, long-chain): Acadl<tm1Uab>/Acadl<tm1Uab> PMID:9802886
- Acads (acyl-Coenzyme A dehydrogenase, short chain): Acads<del-J>/Acads<del-J> PMID:9802886
- Acot13 (acyl-CoA thioesterase 13): Acot13<tm1Deco>/Acot13<tm1Deco> PMID:24072708
- Adgra1 (adhesion G protein-coupled receptor A1): Adgra1<tm1.1Zgwg>/Adgra1<tm1.1Zgwg> PMID:33824276
- Adipor1 (adiponectin receptor 1): Adipor1<tm1Dgen>/Adipor1<tm1Dgen> PMID:24531262
- Adipor2 (adiponectin receptor 2): Adipor2<tm1Dgen>/Adipor2<tm1Dgen> PMID:24531262
- Elovl3 (ELOVL fatty acid elongase 3): Elovl3<tm1Jaco>/Elovl3<tm1Jaco> PMID:14581464
- Npffr2 (neuropeptide FF receptor 2): Npffr2<tm1.1Hhzg>/Npffr2<tm1.1Hhzg> PMID:30413707
- Pm20d1 (peptidase M20 domain containing 1): Pm20d1<em1Brsp>/Pm20d1<em1Brsp> PMID:29967167
- Tk2 (thymidine kinase 2, mitochondrial): Tk2<tm1Anka>/Tk2<tm1Anka> PMID:18434326

Further genes annotated to more specific terms (87):
B4galt5, Dlg4, Fgf21, Gpd2, Zdhhc4, Gtf2ird1, Ffar4, G0s2, Adcyap1, Ghrl, Mchr1, Runx2, Ryr1, Cspg4, Hilpda, Acadvl, Acss1, Ppargc1a, Rab44, Socs7, Adora2b, Cpe, Chd7, Gpr158, Ces1g,
Gadd45g, Plin3, Mcrip2, Kit, Agrp, Tnfrsf1a, Decr1, alp, Ulk2, Lepr, Etfbkmt, Esrra, Cpt1b, Hsd17b14, Ppara, Igf2bp2, Sln, Cav1, Thra, Tph2, Acad8, Opn3, Drd1, Ppargc1b, Pnpla2,
Cidea, Lep, Cebpb, Pnpla8, Arrdc3, Cox7a2l, Nmu, Ncoa3, Pnrc2, Emc7, Trpv1, Plin1, Ucp1, Cd36, Timp3, Dio2, Adipoq, Ddc, Acadm, Edn2, Lrp6, Nr1d1, Tshr, C2cd5, Mc5r,
Kcnab2, Kdm3a, Letmd1, Tyk2, Plac8, Cidec, Lcn2, Htt, Il10, Drd2, Fabp3, Slc25a48
